Compound: Andrographolide
Species: Homo sapiens
Database: DSigDB
Evidence: ChEMBL activity

Targets (2):
- RELA (RELA proto-oncogene, NF-kB subunit)
- AKT1 (AKT serine/threonine kinase 1)
